swine influenza
Mus musculus, Rat Genome Database disease ontology annotations

An influenza that results in infection located in respiratory tract of pigs and humans, has material basis in Influenza C virus (Gammainfluenzavirus influenzae), or has material basis in Influenza A virus (Alphainfluenzavirus influenzae) including subtypes (H1N1, H1N2, H3N1, H3N2, and H2N3), which are transmitted by direct contact with infected pigs. The infection in humans has symptom fever, has symptom lethargy, has symptom lack of appetite, has symptom coughing, has symptom runny nose, has symptom sore throat, has symptom nausea, has symptom vomiting, and has symptom diarrhea.

Identifier: DOID:0050211
Parent terms: is a influenza
Evidence codes: IDA direct assay; IEP expression pattern; IMP mutant phenotype; ISO sequence orthology

Genes annotated directly (10):
- Aicda (activation-induced cytidine deaminase): disease progression, ISO PMID:23028320 | treatment, ISO PMID:22281510
- Ido1 (indoleamine 2,3-dioxygenase 1): IMP PMID:24799604 | disease progression, IMP PMID:23785507
- Ifna5 (interferon alpha 5): treatment, IDA PMID:17240000
- Ifna6 (interferon alpha 6): treatment, IDA PMID:17240000
- Irf5 (interferon regulatory factor 5): disease progression, IMP PMID:29046356
- Klrk1 (killer cell lectin-like receptor subfamily K, member 1): IMP PMID:20130050
- Ncr1 (natural cytotoxicity triggering receptor 1): IMP PMID:20130050 | severity, IMP PMID:23602571
- Pik3cg (phosphatidylinositol-4,5-bisphosphate 3-kinase catalytic subunit gamma): IMP PMID:27468760 | severity, IMP PMID:29867955; ISO PMID:29867955
- Trem1 (triggering receptor expressed on myeloid cells 1): severity, IMP PMID:24453980
- Tslp (thymic stromal lymphopoietin): treatment, IEP PMID:32060507
